Disease: schneckenbecken dysplasia
Species: Homo sapiens
Database: Rat Genome Database disease ontology annotations
Description: An osteochondrodysplasia that is characterized by hypoplastic iliac bones, hypoplastic vertebral bodies, short ribs and broad long bones, prenatally lethal, has material basis in homozygous or compound heterozygous mutation in the SLC35D1 gene on chromosome 1p31.
Identifier: DOID:0050775
Synonyms: chondrodysplasia, lethal neonatal, with snail-like pelvis; SHNKND; SLC35D1-related disorder
Parent terms: is a osteochondrodysplasia
Evidence codes: EXP inferred from experiment; IAGP association of genotype and phenotype; ISS sequence or structural similarity

Genes annotated directly (1):
- SLC35D1 (solute carrier family 35 member D1): EXP from CTD; IAGP from ClinVar; IAGP from OMIM; 6 more
